HES2 (hes family bHLH transcription factor 2)
Homo sapiens, ChEA3 tissue library, fibroblast

Content: genes co-expressed with the factor in samples of this tissue

Co-expressed genes (300):
RHBG, ZBP1, UPB1, MTCO1P53, L3MBTL4, LILRA2, MTHFR, PRG2, NAP1L6P, DOCK8-AS1, CD38, SLC25A41, LAX1, MAGEA10, SLC9A4, RP11-820K3.3, POLR3K, NICN1, PNISR, EEF1DP3, SYT17, MTND2P24, ZNF101, RP11-1109M24.13, EFCAB5,
NPAP1P2, ZNF587B, KCNT1, APEX2, SVOP, CCNP, FYB2, HEATR4, APOBEC3A, COQ4, GALNT9, UNGP1, AC113404.1, LAMC3, GIMAP2, UROS, RP4-796I17.5, WDR59, LAG3, TBC1D20, RP11-574E24.3, PCDH11Y, HNF4G, BIVM, PRKCZ,
CLDN19, DNAAF10, RP11-209M4.1, NEDD8-MDP1, OLA1P2, RADIL, OR10V3P, TMEM116, CLNK, PSMB7, RP11-58E21.1, MAST1, PADI4, GEMIN6, BTNL9, SLC37A3, NMNAT1, NIBAN3, VAX1, SPMIP8, ANG, SLC19A4P, PCDHA9, GSDMA, LRTM2,
KLB, CCDC30, ZNF577, ADGRF2P, TBX19, SLAMF6, CTD-2528L19.3, TMC7, SH2D3A, IQANK1, KCNAB3, PTK6, POLR2M, GPR65, RP11-809N15.3, RP11-331G2.6, HSPD1P6, PHF12, RP11-542C16.2, CASQ1, PLA2G4E, DHFR2, DGCR8, MYO18A, STEEP1,
ZNF704, RP11-428G5.7, SLC35G5, PEX16, KREMEN1, EIF1AD, WDR73, CDC20B, ACSBG1, AARD, NLRP8, OR7E94P, RSU1P2, TESC, SLC3A1, ATP6V0D2, PLA2G2C, FHIP2A, HGSNAT, MIA2, CNGA1, RP11-791G16.2, FBXO46, ZNF575, RPSAP36,
MGC2752, RP11-570L14.1, CRYGS, C19orf25, STX8, ARHGAP42P5, ADGRD2, ZNF670-ZNF695, ERICH3, CTD-2192J16.17, PLA2G6, KCNG4, CARD14, NLRP12, NUDT6, ZBTB3, MRPL48, SERBP1P1, MALSU1, OTUD6A, RP1-217P22.2, BRCA1, F8A1, CEP135, ARHGAP42P4,
CEACAM8, MYL10, TAC4, RP11-270M14.1, GOLGA8B, LRRC25, CCZ1B, TMEM145, PLEKHG3, SLA2, SRL, MC2R, DNAH17, PRKN, BPIFB1, CRACR2A, TMPRSS11BNL, RUSC1, BICRA, NUFIP1, KLHL26, EXO5, KCTD19, ANKRD44, SPN,
TMEM236, AD000671.6, GGT6, LYL1, CCDC122, VSIG1, BHMT2, MILR1, FANCE, MEFV, PLEKHD1, ATP2B2, SPG7, ICAM2, CLN3, CTD-3088G3.8, ZNF257, OCLN, RBM3, SENP8, CLEC3A, PALM, NME6, CCDC28A-AS1, C1orf167,
KIAA1614, DENND4C, FAM153B, MED15P9, RP11-339B9.1, TLR10, MSH5, SSX5, DNAH2, BDH1, LRRC36, LINC03042, CTD-2179L22.1, RPL26P19, RPL21P122, CYP1A2, MANSC1, STKLD1, EXOC3L4, ABO, SUN3, HAMP, C2orf92, GMFG, NBPF11,
SCN1A, TOX3, UBE2L5, KLF5, GSTT4, SLC26A8, WDR7, CYP4F11, PLIN5, RP11-1109M24.14, CYP8B1, SMPD3, BORCS7, HSH2D, ATP1A4, FHIT, DDX50P1, LMX1B, PDHX, MRPS31P5, GOLGA8R, CTC-281F24.3, CHMP4C, FRRS1L, LRRC37A5P,
RPL21P135, RP13-130D24.1, HRK, AGPAT4, CCNB3P1, FAM227A, C19orf47, ZC3H12B, NLRC3, ELAVL2, PDE6A, RP11-44D5.1, NOTCH4, ZNF713, ELMO1, RP11-586D19.1, RPS6KA5, IKZF3, MORN1, ZNF829, CIMIP5, DCDC1, TMC4, DNAJC12, SLC52A1,
PXMP4, SLC51A, PRKXP1, GYG2P1, RP5-1000K24.2, BCAM, CATSPERB, SERPINA10, RDH13, ASB18, PTCD2, ACOXL, DNAAF1, UFC1, RPH3AL, AP003068.18, ZNF843, MED11, MYO15A, SLC47A1, KCNB1, SYTL1, SLC19A3, ATP5MF, PSPN
